# kinin

Organism: Homo sapiens
Source: Harmonizome dataset GeneRIF Biological Term Annotations
Set type: biological term
Association: gene-biological term associations from literature-supported statements describing functions of genes
Measurement: association by literature curation

Genes (24):
- KLK12 (kallikrein related peptidase 12)
- IL4 (interleukin 4)
- MMP9 (matrix metallopeptidase 9)
- CPM (carboxypeptidase M)
- XPNPEP2 (X-prolyl aminopeptidase 2)
- BDKRB2 (bradykinin receptor B2)
- KLK1 (kallikrein 1)
- BDKRB1 (bradykinin receptor B1)
- ACE (angiotensin I converting enzyme)
- NFKB1 (nuclear factor kappa B subunit 1)
- F2R (coagulation factor II thrombin receptor)
- PTGS2 (prostaglandin-endoperoxide synthase 2)
- NOS2 (nitric oxide synthase 2)
- STAT6 (signal transducer and activator of transcription 6)
- PRTN3 (proteinase 3)
- ELANE (elastase, neutrophil expressed)
- CTSK (cathepsin K)
- IL13 (interleukin 13)
- KLKB1 (kallikrein B1)
- CXCL5 (C-X-C motif chemokine ligand 5)
- KLK2 (kallikrein related peptidase 2)
- TNFSF11 (TNF superfamily member 11)
- MPO (myeloperoxidase)
- MMP2 (matrix metallopeptidase 2)
